Organism: Homo sapiens
Source: DisGeNET, all sources
Class: Congenital Abnormality

Score 0.1 to 0.3 (16):
- LGR5 (leucine rich repeat containing G protein-coupled receptor 5)
- TBX22 (T-box transcription factor 22)
- BCR (BCR activator of RhoGEF and GTPase)
- COL7A1 (collagen type VII alpha 1 chain)
- CRKL (CRK like proto-oncogene, adaptor protein)
- LAMA3 (laminin subunit alpha 3)
- LAMB3 (laminin subunit beta 3)
- LAMC2 (laminin subunit gamma 2)
- MIPEP (mitochondrial intermediate peptidase)
- KMT2A (lysine methyltransferase 2A)
- MMP1 (matrix metallopeptidase 1)
- ROR2 (ROR family WNT receptor 2)
- MAPK1 (mitogen-activated protein kinase 1)
- FAM111A (FAM111 trypsin like peptidase A)
- NXN (nucleoredoxin)
- RSPO2 (R-spondin 2)

Score below 0.1, mostly text-mined (3):
- CPOX (coproporphyrinogen oxidase)
- ETS1 (ETS proto-oncogene 1, transcription factor)
- EBP (EBP cholestenol delta-isomerase)

Disease: Ankyloglossia
UMLS: C0152415
